positive regulation of cardiac neural crest cell migration involved in outflow tract morphogenesis
Rattus norvegicus, Gene Ontology annotations

Any process that activates or increases the frequency, rate or extent of cardiac neural crest cell migration involved in outflow tract morphogenesis.

Identifier: GO:1905312
Synonyms: up regulation of cardiac neural crest cell migration involved in outflow tract morphogenesis; up-regulation of cardiac neural crest cell migration involved in outflow tract morphogenesis; upregulation of cardiac neural crest cell migration involved in outflow tract morphogenesis
Parent terms: is a positive regulation of cell migration; is a regulation of cardiac neural crest cell migration involved in outflow tract morphogenesis
Regulates: positively regulates cardiac neural crest cell migration involved in outflow tract morphogenesis
Aspect: biological process
Evidence codes: IEA electronic annotation; ISO sequence orthology

Genes annotated directly (3):
- Bmp4 (bone morphogenetic protein 4): involved in, ISO
- Bmp7 (bone morphogenetic protein 7): involved in, IEA; ISO
- Sema3c (semaphorin 3C): involved in, IEA; ISO
